RNA recognition motif domain
Saccharomyces cerevisiae, YeastEnrichr library InterPro Domains 2019

Set type: genes whose proteins contain a domain or belong to a family

Genes (53):
BRE5 CBC2 CUS2 CWC2 GBP2 HRB1 HRP1 HSH49 IST3 JSN1 LHP1 MIP6 MOT2 MRD1 MRN1 MSL1 MUD1 NAB3 NAB6 NAM8 NGR1 NOP12 NOP13 NOP15 NOP4
NOP6 NOP8 NPL3 NRD1 NRP1 NSR1 PAB1 PES4 PIN4 PRP24 PRT1 PTI1 PUB1 PUF2 RIM4 RNA15 RNP1 RRT5 SBP1 SGN1 SNP1 TIF3 TIF35 WHI3 WHI4
YME2 YRA1 YRA2
